Organism: Mus musculus
Source: miEAA, GO Annotations indirect mature

microRNAs (5):
mmu-miR-1897-5p, mmu-miR-3473c, mmu-miR-3473d, mmu-miR-674-5p, mmu-miR-876-5p

microRNA set: CD8-positive, gamma-delta intraepithelial T cell differentiation (GO:0002305)
